Aminoacyl-tRNA synthetase
Homo sapiens, Human Protein Atlas

Genes (38):
- EPRS1 (glutamyl-prolyl-tRNA synthetase 1)
- FARS2 (phenylalanyl-tRNA synthetase 2, mitochondrial)
- AARS1 (alanyl-tRNA synthetase 1)
- HARS2 (histidyl-tRNA synthetase 2, mitochondrial)
- LARS2 (leucyl-tRNA synthetase 2, mitochondrial)
- SARS1 (seryl-tRNA synthetase 1)
- RARS1 (arginyl-tRNA synthetase 1)
- QARS1 (glutaminyl-tRNA synthetase 1)
- GARS1 (glycyl-tRNA synthetase 1)
- HARS1 (histidyl-tRNA synthetase 1)
- SARS2 (seryl-tRNA synthetase 2, mitochondrial)
- WARS2 (tryptophanyl tRNA synthetase 2, mitochondrial)
- PARS2 (prolyl-tRNA synthetase 2, mitochondrial)
- TARS1 (threonyl-tRNA synthetase 1)
- DARS1 (aspartyl-tRNA synthetase 1)
- TARS3 (threonyl-tRNA synthetase 3)
- DARS2 (aspartyl-tRNA synthetase 2, mitochondrial)
- VARS2 (valyl-tRNA synthetase 2, mitochondrial)
- AARS2 (alanyl-tRNA synthetase 2, mitochondrial)
- YARS2 (tyrosyl-tRNA synthetase 2)
- KARS1 (lysyl-tRNA synthetase 1)
- NARS1 (asparaginyl-tRNA synthetase 1)
- WARS1 (tryptophanyl-tRNA synthetase 1)
- IARS1 (isoleucyl-tRNA synthetase 1)
- VARS1 (valyl-tRNA synthetase 1)
- CARS1 (cysteinyl-tRNA synthetase 1)
- LARS1 (leucyl-tRNA synthetase 1)
- NARS2 (asparaginyl-tRNA synthetase 2, mitochondrial)
- MARS2 (methionyl-tRNA synthetase 2, mitochondrial)
- MARS1 (methionyl-tRNA synthetase 1)
- FARSA (phenylalanyl-tRNA synthetase subunit alpha)
- CARS2 (cysteinyl-tRNA synthetase 2, mitochondrial)
- RARS2 (arginyl-tRNA synthetase 2, mitochondrial)
- IARS2 (isoleucyl-tRNA synthetase 2, mitochondrial)
- TARS2 (threonyl-tRNA synthetase 2, mitochondrial)
- FARSB (phenylalanyl-tRNA synthetase subunit beta)
- YARS1 (tyrosyl-tRNA synthetase 1)
- EARS2 (glutamyl-tRNA synthetase 2, mitochondrial)
